# COL5A2

Organism: Homo sapiens
Source: miEAA, miRTarBase mature

microRNAs (7):
- hsa-miR-143-3p
- hsa-miR-21-5p
- hsa-miR-222-3p
- hsa-miR-29a-3p
- hsa-miR-29b-3p
- hsa-miR-29c-3p
- hsa-miR-767-5p
